PMC2433332__F3
Homo sapiens, Harmonizome dataset PFOCR Pathway Figure Associations 2023

T-cell polarizing factors (Pathway Figure Optical Character Recognition, )

Study: PMC2433332
Link: https://pfocr.wikipathways.org/figures/PMC2433332__F3.html
Set type: pathway

Genes (9):
- STAT3 (signal transducer and activator of transcription 3)
- JAK3 (Janus kinase 3)
- JAK1 (Janus kinase 1)
- JAK2 (Janus kinase 2)
- CD4 (CD4 molecule)
- TYK2 (tyrosine kinase 2)
- CTLA4 (cytotoxic T-lymphocyte associated protein 4)
- CD28 (CD28 molecule)
- LAT (linker for activation of T cells)
